GO term: S-adenosylmethionine biosynthetic process
Species: Sus scrofa
Database: Gene Ontology annotations
Description: The chemical reactions and pathways resulting in the formation of S-adenosylmethionine, S-(5'-adenosyl)-L-methionine, an important intermediate in one-carbon metabolism.
Identifier: GO:0006556
Synonyms: S-adenosyl methionine biosynthesis; S-adenosyl methionine biosynthetic process; S-adenosylmethionine anabolism; S-adenosylmethionine biosynthesis; S-adenosylmethionine formation; S-adenosylmethionine synthesis
Parent terms: is a sulfur compound biosynthetic process; is a S-adenosylmethionine metabolic process
Aspect: biological process
Evidence codes: IBA biological aspect of ancestor; IEA electronic annotation

Genes annotated directly (3):
- MAT1A (methionine adenosyltransferase 1A): involved in, IEA; IBA
- MAT2A (methionine adenosyltransferase 2A): involved in, IEA
- MAT2B (methionine adenosyltransferase 2B): involved in, IEA
